Organism: Mus musculus
Source: Alliance of Genome Resources curated wild-type expression
Aspect: anatomical structure

Genes expressed here (22):
- Adamts1 (ADAM metallopeptidase with thrombospondin type 1 motif 1): (TS26, RNA in situ)
- Adgrg6 (adhesion G protein-coupled receptor G6): (TS28, RNA in situ) PMID:37566066
- Ar (androgen receptor): (TS26, immunohistochemistry) PMID:11735006
- Ccdc198 (coiled-coil domain containing 198): (TS26, RNA in situ)
- Cd83 (CD83 antigen): (TS28, RNA in situ)
- Cldn1 (claudin 1): (TS26, RNA in situ); (TS28, immunohistochemistry) PMID:37566066
- Cldn2 (claudin 2): (TS26, RNA in situ)
- Cldn6 (claudin 6): (TS28, RNA in situ)
- Col18a1 (collagen, type XVIII, alpha 1): (TS28, RNA in situ)
- Lamb1 (laminin B1): (TS28, RNA in situ)
- Limk1 (LIM domain kinase 1): (TS26, immunohistochemistry) PMID:21167960
- Lrp2 (low density lipoprotein receptor-related protein 2): (TS26, RNA in situ)
- Nphs2 (nephrosis 2, podocin): (TS28, RNA in situ); (TS26, RNA in situ)
- Pacsin2 (protein kinase C and casein kinase substrate in neurons 2): (TS28, immunohistochemistry) PMID:23235565; (TS27, immunohistochemistry) PMID:23235565
- Pkd1 (polycystin 1, transient receptor potential channel interacting): (TS28, knock-in reporter) PMID:11593033
- Podxl (podocalyxin-like): (TS28, RNA in situ); (TS26, RNA in situ)
- Prodh2 (proline dehydrogenase (oxidase) 2): (TS26, RNA in situ)
- Slc25a5 (solute carrier family 25 (mitochondrial carrier, adenine nucleotide translocator), member 5): (TS28, RNA in situ)
- Slit2 (slit guidance ligand 2): (TS26, RNA in situ)
- Tjp1 (tight junction protein 1): (TS28, immunohistochemistry) PMID:18618131
- Tsc22d1 (TSC22 domain family, member 1): (TS28, RNA in situ)
- Wt1 (WT1 transcription factor): (TS26, immunohistochemistry) PMID:21167960

Structure: parietal epithelium of mature renal corpuscle
Identifier: EMAPA:28260
Parent terms: is a metanephros parietal epithelium; part of Bowman's capsule of mature renal corpuscle
